Set: GTEx Vagina 20-29 vs 70-79
Species: Homo sapiens
Database: Harmonizome dataset GTEx Tissue-Specific Aging Signatures
Description: aging signature described by "GTEx [Tissue] [Background Age] vs [Sample Age]" (Genotype Tissue Expression)
Set type: tissue sample
Association: gene-tissue sample associations by differential expression of gene across tissue samples
Measurement: gene expression by RNA-seq

Increased expression (2):
RNF175 DRP2
